Disease: Charcot-Marie-Tooth disease axonal type 2X
Species: Homo sapiens
Database: Rat Genome Database disease ontology annotations
Description: A Charcot-Marie-Tooth disease type 2 that has material basis in homozygous or compound heterozygous mutation in the SPG11 gene on chromosome 15q21.
Identifier: DOID:0110176
Synonyms: Charcot-Marie-Tooth disease, autosomal recessive, type 2X; Charcot-Marie-Tooth disease, axonal, autosomal recessive, type 2X; CHARCOT-MARIE-TOOTH NEUROPATHY, TYPE 2X; CMT2X
Parent terms: is a Charcot-Marie-Tooth disease type 2; is a autosomal recessive disease
Evidence codes: IAGP association of genotype and phenotype

Genes annotated directly (1):
- SPG11 (SPG11 vesicle trafficking associated, spatacsin): IAGP from ClinVar; IAGP from OMIM; IAGP from ClinVar PMID:16199547; 11 more
